absent maternal crouching
Mus musculus, Mouse Genome Informatics, Mammalian Phenotype annotations of single-gene genotypes

females do not assume a position over young that facilitates suckling behavior

Identifier: MP:0009326
Synonyms: absent nursing posture
Parent terms: is a abnormal nursing

Genes whose perturbation gives this phenotype (5):
- Peg3 (paternally expressed 3): Peg3<tm1Masu>/Peg3<+> PMID:10195900
- Adcyap1 (adenylate cyclase activating polypeptide 1): Adcyap1<tm1Aba>/Adcyap1<tm1Aba> PMID:12409213
- Grin1 (glutamate receptor, ionotropic, NMDA1 (zeta 1)): Grin1<tm1.1Phs>/Grin1<+> PMID:10729336
- Gnal (guanine nucleotide binding protein, alpha stimulating, olfactory type): Gnal<tm1Rax>/Gnal<tm1Rax> PMID:9459443
- Oxtr (oxytocin receptor): Oxtr<tm1.1Knis>/Oxtr<tm1.1Knis> PMID:16249339
